Organism: Mus musculus
Source: miEAA, GO Annotations indirect mature

microRNAs (7):
- mmu-let-7i-5p
- mmu-miR-142a-3p
- mmu-miR-146a-5p
- mmu-miR-181b-5p
- mmu-miR-223-3p
- mmu-miR-410-5p
- mmu-miR-98-5p

microRNA set: hepatic immune response (GO:0002384)
